Organism: Mus musculus
Source: TFLink, small- and large-scale evidence

Targets (75):
- Acadm (acyl-Coenzyme A dehydrogenase, medium chain)
- Akip1 (A kinase interacting protein 1)
- Aldh3a2 (aldehyde dehydrogenase family 3, subfamily A2)
- Ankrd10 (ankyrin repeat domain 10)
- Ankrd40 (ankyrin repeat domain 40)
- Arf1 (ARF GTPase 1)
- Armh3 (armadillo-like helical domain containing 3)
- Atp6ap1 (ATPase, H+ transporting, lysosomal accessory protein 1)
- B4galt4 (UDP-Gal:betaGlcNAc beta 1,4-galactosyltransferase, polypeptide 4)
- Bnip3l (BCL2/adenovirus E1B interacting protein 3-like)
- Bod1l (biorientation of chromosomes in cell division 1-like)
- Cdv3 (carnitine deficiency-associated gene expressed in ventricle 3)
- Cibar1 (CBY1 interacting BAR domain containing 1)
- Cnot8 (CCR4-NOT transcription complex, subunit 8)
- Cpq (carboxypeptidase Q)
- Dap3 (death associated protein 3)
- Degs1 (delta 4-desaturase, sphingolipid 1)
- Dennd1b (DENN domain containing 1B)
- Dhx30 (DExH-box helicase 30)
- Dido1 (death inducer-obliterator 1)
- Dis3l (DIS3 like exosome 3'-5' exoribonuclease)
- Dmxl1 (Dmx-like 1)
- Dnajc1 (DnaJ heat shock protein family (Hsp40) member C1)
- Eaf2 (ELL associated factor 2)
- Elf1 (E74 like ETS transcription factor 1)
- Fam178b (family with sequence similarity 178, member B)
- Ficd (FIC domain containing)
- Fnbp4 (formin binding protein 4)
- Glud1 (glutamate dehydrogenase 1)
- Gsk3a (glycogen synthase kinase 3 alpha)
- Hacd2 (3-hydroxyacyl-CoA dehydratase 2)
- Hat1 (histone aminotransferase 1)
- Hnrnph1 (heterogeneous nuclear ribonucleoprotein H1)
- Hormad2 (HORMA domain containing 2)
- Hspa5 (heat shock protein family A (Hsp70) member 5)
- Hsph1 (heat shock 105kDa/110kDa protein 1)
- Ibtk (inhibitor of Bruton agammaglobulinemia tyrosine kinase)
- Igfals (insulin-like growth factor binding protein, acid labile subunit)
- Ino80d (INO80 complex subunit D)
- Irak1 (interleukin-1 receptor-associated kinase 1)
- Magoh (mago homolog, exon junction complex core component)
- Mapk8ip3 (mitogen-activated protein kinase 8 interacting protein 3)
- Mbd5 (methyl-CpG binding domain protein 5)
- Mocs1 (molybdenum cofactor synthesis 1)
- Mutyh (mutY DNA glycosylase)
- Mvb12b (multivesicular body subunit 12B)
- Ndufb2 (NADH:ubiquinone oxidoreductase subunit B2)
- Npepl1 (aminopeptidase-like 1)
- Orc4 (origin recognition complex, subunit 4)
- Pafah1b1 (platelet-activating factor acetylhydrolase, isoform 1b, subunit 1)
- Pcbp2 (poly(rC) binding protein 2)
- Pgk1 (phosphoglycerate kinase 1)
- Pold1 (polymerase (DNA directed), delta 1, catalytic subunit)
- Prpf38b (PRP38 pre-mRNA processing factor 38 (yeast) domain containing B)
- Psmd14 (proteasome (prosome, macropain) 26S subunit, non-ATPase, 14)
- Psmd3 (proteasome (prosome, macropain) 26S subunit, non-ATPase, 3)
- Rbm8a (RNA binding motif protein 8a)
- Rela (Rela proto-oncogene, NFKB subunit)
- Rnf7 (ring finger protein 7)
- Rsrc1 (arginine/serine-rich coiled-coil 1)
- Sdhaf2 (succinate dehydrogenase complex assembly factor 2)
- Sec61a2 (SEC61 translocon subunit alpha 2)
- Shld2 (shieldin complex subunit 2)
- Six5 (sine oculis-related homeobox 5)
- Smarcc1 (SWI/SNF related BAF chromatin remodeling complex subunit C1)
- Sohlh2 (spermatogenesis and oogenesis specific basic helix-loop-helix 2)
- Stim1 (stromal interaction molecule 1)
- Sun1 (Sad1 and UNC84 domain containing 1)
- Tcea2 (transcription elongation factor A (SII), 2)
- Thrap3 (thyroid hormone receptor associated protein 3)
- Tlk2 (tousled-like kinase 2 (Arabidopsis))
- Toe1 (target of EGR1, member 1 (nuclear))
- Ube2i (ubiquitin-conjugating enzyme E2I)
- Wapl (WAPL cohesin release factor)
- Zfx (zinc finger protein X-linked)

Transcription factor: Znf322 (zinc finger protein 322A)
